Organism: Canis lupus familiaris
Source: Gene Ontology annotations
Aspect: biological process
Evidence codes: IEA electronic annotation

Genes annotated directly (1):
- CHRD (chordin): involved in, IEA

Further genes annotated to more specific terms (4):
RARA, ACVR1, PROX1, PDPN

GO term: epithelial cell fate commitment
The process in which the developmental fate of a cell becomes restricted such that it will develop into an epithelial cell.
Identifier: GO:0072148
Parent terms: is a cell fate commitment; part of epithelial cell differentiation
Child terms with annotated genes: Sertoli cell fate commitment (1); endothelial cell fate commitment (3)
